primary ciliary dyskinesia 55
Rattus norvegicus, Alliance of Genome Resources disease annotations

A primary ciliary dyskinesia characterized by impairment of the function of the motile cilia of the airways, resulting in chronic respiratory tract infections and has material basis in homozygous or compound heterozygous mutation in the CFAP221 gene on chromosome 2q14.

Identifier: DOID:0061226
Synonyms: azoospermia, obstructive, and chronic sinopulmonary infections; Azoospermia sinopulmonary infections; Azoospermia-sinopulmonary infections syndrome; Barry-Perkins-Young syndrome; CILD55; sinusitis-infertility syndrome
Parent terms: is a autosomal recessive disease; is a oligospermia; is a Respiratory Tract Infections; is a primary ciliary dyskinesia
Evidence codes: IEA electronic annotation

Associated genes (1):
- Cfap221 (cilia and flagella associated protein 221): implicated via orthology, IEA based on CFAP221 (Hsa)
